Organism: Mus musculus
Source: Alliance of Genome Resources disease annotations
Further genes annotated only to more specific terms: 1247
Evidence codes: IEA electronic annotation

Associated genes (45):
- Ash1l (ASH1 like histone lysine methyltransferase): implicated via orthology, IEA based on ash1 (Dme)
- Capza2 (capping actin protein of muscle Z-line subunit alpha 2): implicated via orthology, IEA based on CAPZA2 (Hsa)
- Dab2ip (disabled 2 interacting protein): implicated via orthology, IEA based on raskol (Dme)
- Dlg1 (discs large MAGUK scaffold protein 1): implicated via orthology, IEA based on dlg1 (Dme)
- Dlg2 (discs large MAGUK scaffold protein 2): implicated via orthology, IEA based on dlg1 (Dme)
- Dlg3 (discs large MAGUK scaffold protein 3): implicated via orthology, IEA based on dlg1 (Dme)
- Dlg4 (discs large MAGUK scaffold protein 4): implicated via orthology, IEA based on dlg1 (Dme)
- Ep400 (E1A binding protein p400): implicated via orthology, IEA based on dom (Dme)
- Exosc4 (exosome component 4): implicated via orthology, IEA based on SKI6 (Sce)
- Gabrb1 (gamma-aminobutyric acid type A receptor subunit beta 1): implicated via orthology, IEA based on Lcch3 (Dme)
- Gabrb2 (gamma-aminobutyric acid type A receptor subunit beta 2): implicated via orthology, IEA based on Lcch3 (Dme)
- Gabrb3 (GABRB3, gamma-aminobutyric acid type A receptor subunit beta 3): implicated via orthology, IEA based on Lcch3 (Dme)
- Gabrq (gamma-aminobutyric acid type A receptor subunit theta): implicated via orthology, IEA based on Lcch3 (Dme)
- Gigyf1 (GRB10 interacting GYF protein 1): implicated via orthology, IEA based on Gyf (Dme)
- Gigyf2 (GRB10 interacting GYF protein 2): implicated via orthology, IEA based on Gyf (Dme)
- Grin2a (glutamate receptor, ionotropic, NMDA2A (epsilon 1)): implicated via orthology, IEA based on Nmdar2 (Dme)
- Grin2b (glutamate receptor, ionotropic, NMDA2B (epsilon 2)): implicated via orthology, IEA based on Nmdar2 (Dme)
- Grin2c (glutamate receptor, ionotropic, NMDA2C (epsilon 3)): implicated via orthology, IEA based on Nmdar2 (Dme)
- Grin2d (glutamate receptor, ionotropic, NMDA2D (epsilon 4)): implicated via orthology, IEA based on Nmdar2 (Dme)
- Naa15 (N(alpha)-acetyltransferase 15, NatA auxiliary subunit): implicated via orthology, IEA based on Naa15-16 (Dme)
- Naa16 (N(alpha)-acetyltransferase 16, NatA auxiliary subunit): implicated via orthology, IEA based on Naa15-16 (Dme)
- Nckap1 (NCK-associated protein 1): implicated via orthology, IEA based on Hem (Dme)
- Nckap1l (NCK associated protein 1 like): implicated via orthology, IEA based on Hem (Dme)
- Ncor1 (nuclear receptor co-repressor 1): implicated via orthology, IEA based on Smr (Dme)
- Ncor2 (nuclear receptor co-repressor 2): implicated via orthology, IEA based on Smr (Dme)
- Ndufs7 (NADH:ubiquinone oxidoreductase core subunit S7): implicated via orthology, IEA based on NDUFS7 (Hsa)
- Pard3 (par-3 family cell polarity regulator): implicated via orthology, IEA based on baz (Dme)
- Pard3b (par-3 family cell polarity regulator beta): implicated via orthology, IEA based on baz (Dme)
- Plxnb1 (plexin B1): implicated via orthology, IEA based on PlexB (Dme)
- Plxnb2 (plexin B2): implicated via orthology, IEA based on PlexB (Dme)
- Plxnb3 (plexin B3): implicated via orthology, IEA based on PlexB (Dme)
- Plxnd1 (plexin D1): implicated via orthology, IEA based on PlexB (Dme)
- Rasal2 (RAS protein activator like 2): implicated via orthology, IEA based on raskol (Dme)
- Rasal3 (RAS protein activator like 3): implicated via orthology, IEA based on raskol (Dme)
- Ring1 (ring finger protein 1): implicated via orthology, IEA based on spat-3 (Cel)
- Rnf2 (ring finger protein 2): implicated via orthology, IEA based on spat-3 (Cel)
- Runx3 (runt related transcription factor 3): implicated via orthology, IEA based on RUNX3 (Hsa)
- Sin3a (SIN3 transcription regulator family member A): implicated via orthology, IEA based on Sin3A (Dme)
- Sin3b (transcriptional regulator, SIN3B (yeast)): implicated via orthology, IEA based on Sin3A (Dme)
- Srcap (Snf2-related CREBBP activator protein): implicated via orthology, IEA based on dom (Dme)
- Syngap1 (synaptic Ras GTPase activating protein 1 homolog (rat)): implicated via orthology, IEA based on raskol (Dme)
- Tacr1 (tachykinin receptor 1): implicated via orthology, IEA based on TACR1 (Hsa)
- Tcf12 (transcription factor 12): implicated via orthology, IEA based on da (Dme)
- Tcf3 (transcription factor 3): implicated via orthology, IEA based on da (Dme)
- Tcf4 (transcription factor 4): implicated via orthology, IEA based on da (Dme)

Disease: developmental disorder of mental health
A disease of mental health that occur during a child's developmental period between birth and age 18 resulting in retarding of the child's psychological or physical development.
Identifier: DOID:0060037
Parent terms: is a disease of mental health
Child terms with annotated genes: specific developmental disorder (1097); pervasive developmental disorder (317)
